# meiotic DNA double-strand break processing

Organism: Gallus gallus
Source: Gene Ontology annotations
Aspect: biological process
Evidence codes: IBA biological aspect of ancestor

The cell cycle process in which the 5' to 3' exonucleolytic resection of the DNA at the site of the break to form a 3' single-strand DNA overhang occurs. This takes place during meiosis.

Genes annotated directly (1):
- SPO11 (SPO11, initiator of meiotic double stranded breaks): involved in, IBA

Further genes annotated to more specific terms (1):
- NAIF1 (nuclear apoptosis inducing factor 1)

Identifier: GO:0000706
Parent terms: is a DNA double-strand break processing; is a meiotic cell cycle process
Child terms with annotated genes: meiotic DNA double-strand break processing involved in reciprocal meiotic recombination (1)
